Transcription factor: FOXP4 (forkhead box P4)
Species: Homo sapiens
Database: ChEA3 tissue library, colon
Content: genes co-expressed with the factor in samples of this tissue

Co-expressed genes (300):
ATN1, PRKCSH, TM9SF4, NECTIN2, MARCKSL1, PCGF2, DVL3, AHDC1, BAG6, WIZ, CCDC120, LRP5, ATXN2L, NCOR2, PRR12, PTOV1, FZR1, CARD10, PRRC2A, CIZ1, PLAGL2, TMEM94, NECTIN1, CD151, CD276,
PGAP6, CAPN1, ARHGDIA, GSK3A, VPS37C, SMARCA4, SH3GL1, SEZ6L2, BCL9, ANKRD52, MGRN1, SREBF2, CNOT12, TRAF7, MLLT1, PLXNB2, LSR, PPP2R1A, IGFBP2, CNOT3, ZFAND3, ANP32B, MINK1, ZNF384, SMARCB1,
TTYH3, STRN4, VAV2, CAMSAP3, P4HB, POM121, DLGAP4, MLF2, FBRSL1, SDF4, PTMS, PTPN23, INPPL1, ATP6V0C, MYRF, TBC1D10B, PAK4, BCAR1, NCOA6, ZNF358, GGT7, NELFB, SHROOM2, SMG7, DOT1L,
CIC, SLC39A7, CDC42EP1, NHSL3, SYT7, SMARCD1, MSI1, INF2, ARHGAP33, ACP2, MAP2K7, EPN1, RABL6, CUL7, PRR36, SYMPK, RUSF1, SCAMP4, KMT2B, AC005077.14, AP3D1, TMEM51, CORO1B, MT-ND4, CALM3,
CD81, BCORL1, SETD1A, AGPAT1, MED24, AGRN, DAB2IP, PCIF1, PHF2, SMO, SLC12A7, GUSB, CAMTA2, NACC1, PCBP1, YIPF3, SZRD1, HCFC1, SLC25A23, TRAF4, SLC25A1, SAMD4B, PCBP4, SCYL1, WBP2,
CHERP, SORBS3, FUS, SLC29A2, GANAB, ATP13A2, ZMIZ2, MMP15, MAP2K2, ATP13A1, STK25, SEC16A, RELA, MOGS, BTBD2, KHSRP, TMED1, SLC6A8, AP2A2, GNB2, PCNX3, SF1, RAB1B, RAVER1, RAI1,
PQBP1, REXO1, CPSF1, PLXNA3, GIT1, SEMA4G, ZNF703, RALY, RPAP1, FBRS, DAP, PCDHB5, TICAM1, ZMYM3, ERF, PLCG1, THRA, SMG5, TNPO2, CTDNEP1, GTF2F1, MBD6, ACVR1B, DCTN2, DDR1,
TBC1D9B, MT-CO2, NFE2L1, PPP6R1, MLST8, KIF1A, DUSP8, SRC, CSNK1D, CARM1, FBXL19, SALL2, GDPD5, TESK1, HNRNPUL1, SLC52A2, ZNF444, ALDOA, HNRNPUL2-BSCL2, HACL2, HSF1, GYS1, BEX1, CLSTN1, EPB41L1,
CDK18, GLIS2, SLC38A10, MAP3K11, GRINA, RAB5C, SLC2A4RG, MGAT4B, ACTR1A, CASKIN2, SLC35B2, SEPTIN9, RAB11FIP3, NEUROG3, BAP1, ARFGAP1, MAGED4B, ZNF423, FBXO2, EVI5L, RP11-343C2.11, TLE5, GAL3ST3, PPP1R37, ENTREP3,
RAB3IL1, GPR153, PNKD, PITPNM1, VANGL2, SCARB1, MEX3A, MAGED2, CACNG4, GPAA1, GDI1, TMEM8B, PLD3, AP2A1, KLF16, POM121C, MED12, MCRS1, PALM, TMEM214, PLXNB1, ZDHHC8, FARSA, ZNF768, PRRC2B,
SSBP3, RPS16, CMIP, RNF208, CHMP4B, SCAF4, WNK4, CTNND2, MARK4, MT-CO1, ITPKC, DAG1, PRSS3P2, RCOR2, CFC1, CHTF8, DRC4, ZNF219, PRKACA, BAZ2A, HDAC6, BAX, LMF2, AC007325.2, CCDC124,
FAM234A, PHETA1, FLII, UBE2M, ARF5, IGF2BP2, CAPNS1, BRD4, CFC1B, PATL1, UBA1, ATG9A, U2AF2, NCLN, TMEM63B, TRIM8, RFX1, BCKDK, LRFN3, PTBP1, PI4KAP2, SEMA4B, GNB1, FAM50A, SRCAP
